Organism: Homo sapiens
Source: Enrichr library Rare Diseases AutoRIF Gene Lists
Set type: genes associated with a disease
Resource: https://amp.pharm.mssm.edu/geneshot/

Genes (55):
- PTPN11 (protein tyrosine phosphatase non-receptor type 11)
- RHO (rhodopsin)
- PIGV (phosphatidylinositol glycan anchor biosynthesis class V)
- BRAF (B-Raf proto-oncogene, serine/threonine kinase)
- FREM2 (FRAS1 related extracellular matrix 2)
- ABCC9 (ATP binding cassette subfamily C member 9)
- MID1 (midline 1)
- STRA6 (signaling receptor and transporter of retinol STRA6)
- KCNJ8 (potassium inwardly rectifying channel subfamily J member 8)
- RAD21 (RAD21 cohesin complex component)
- FRAS1 (Fraser extracellular matrix complex subunit 1)
- KRAS (KRas proto-oncogene, GTPase)
- MAPK8IP1 (mitogen-activated protein kinase 8 interacting protein 1)
- PDGFA (platelet derived growth factor subunit A)
- FLNB (filamin B)
- SCT (secretin)
- AMELX (amelogenin X-linked)
- GPI (glucose-6-phosphate isomerase)
- CREBBP (CREB binding lysine acetyltransferase)
- SRCAP (Snf2 related CREBBP activator protein)
- NSD1 (nuclear receptor binding SET domain protein 1)
- PDGFRB (platelet derived growth factor receptor beta)
- HCCS (holocytochrome c synthase)
- IGF1 (insulin like growth factor 1)
- RXYLT1 (ribitol xylosyltransferase 1)
- NBAS (NBAS subunit of NRZ tethering complex)
- C5 (complement C5)
- GLI3 (GLI family zinc finger 3)
- PDGFC (platelet derived growth factor C)
- MBP (myelin basic protein)
- HRAS (HRas proto-oncogene, GTPase)
- CDK5RAP2 (CDK5 regulatory subunit associated protein 2)
- EXT1 (exostosin glycosyltransferase 1)
- CPAP (centrosome assembly and centriole elongation protein)
- PDGFRA (platelet derived growth factor receptor alpha)
- ARHGAP6 (Rho GTPase activating protein 6)
- MAP2K2 (mitogen-activated protein kinase kinase 2)
- PORCN (porcupine O-acyltransferase)
- TRPS1 (transcriptional repressor GATA binding 1)
- ROR2 (ROR family WNT receptor 2)
- MCPH1 (microcephalin 1)
- ERCC1 (ERCC excision repair 1, endonuclease non-catalytic subunit)
- MPV17 (mitochondrial inner membrane protein MPV17)
- PDGFB (platelet derived growth factor subunit B)
- PCNT (pericentrin)
- GAL (galanin and GMAP prepropeptide)
- TP63 (tumor protein p63)
- ASPM (assembly factor for spindle microtubules)
- ZEB2 (zinc finger E-box binding homeobox 2)
- PDGFD (platelet derived growth factor D)
- MAP2K1 (mitogen-activated protein kinase kinase 1)
- NFIX (nuclear factor I X)
- VPS13B (vacuolar protein sorting 13 homolog B)
- MYC (MYC proto-oncogene, bHLH transcription factor)
- SOS1 (SOS Ras/Rac guanine nucleotide exchange factor 1)

Gene set: Meinecke syndrome
